Organism: Mus musculus
Source: miEAA, miRTarBase mature

microRNAs (6):
mmu-miR-466f-5p mmu-miR-466l-5p mmu-miR-466k mmu-miR-466d-5p mmu-miR-466i-5p mmu-miR-452-5p

microRNA set: Chst2
